GO term: hypoxanthine metabolic process
Species: Danio rerio
Database: Gene Ontology annotations
Description: The chemical reactions and pathways involving hypoxanthine, 6-hydroxy purine, an intermediate in the degradation of adenylate. Its ribonucleoside is known as inosine and its ribonucleotide as inosinate.
Identifier: GO:0046100
Synonyms: hypoxanthine metabolism
Parent terms: is a purine nucleobase metabolic process
Child terms with annotated genes: hypoxanthine biosynthetic process (1)
Aspect: biological process
Evidence codes: IBA biological aspect of ancestor

Genes annotated directly (1):
- prtfdc1a (phosphoribosyl transferase domain containing 1a): involved in, IBA

Further genes annotated to more specific terms (1):
ada
